Relations of Homo sapiens SNORD14C in curated interaction databases, through Pathway Commons

SNORD14C interacts with SIRT7 (BioGRID) [PMID 26867678]; TRIM25 (BioGRID) [PMID 29117863].